Regulator (lncRNA or gene): LOC100129148 (uncharacterized LOC100129148)
Species: Homo sapiens
Database: LncTarD

Positively regulated targets (1):
- KLF12 (KLF transcription factor 12): Nasopharynx carcinoma, ceRNA(miR-539-5p), cell proliferation(+);cell growth(+); PMID 28328537
